# BBX

Organism: Homo sapiens
Source: Enrichr library BioPlex 2017
Set type: proteins that physically interact with the named protein or belong to its complex
Resource: http://bioplex.hms.harvard.edu/

Genes (12):
- ARIH1 (ariadne RBR E3 ubiquitin protein ligase 1)
- GPATCH4 (G-patch domain containing 4 (gene/pseudogene))
- MACROH2A2 (macroH2A.2 histone)
- MECP2 (methyl-CpG binding protein 2)
- NIFK (nucleolar protein interacting with the FHA domain of MKI67)
- PPP1R15A (protein phosphatase 1 regulatory subunit 15A)
- RPL18A (ribosomal protein L18a)
- RSBN1 (round spermatid basic protein 1)
- SCGN (secretagogin, EF-hand calcium binding protein)
- TRIM44 (TRIM family member 44)
- ZNF512 (zinc finger protein 512)
- ZSCAN31 (zinc finger and SCAN domain containing 31)
